Organism: Homo sapiens
Source: Enrichr library Orphanet Augmented 2021
Set type: genes associated with a disease
Resource: http://www.orphadata.org/

Genes (101):
ACTL6A AHCY ALDH18A1 ARHGAP11A AURKA BUB1 BUB1B C1QBP CCNA2 CCNB1 CCT2 CCT3 CCT5 CDC25A CDC45 CDC6 CDCA2 CDCA5 CDCA8 CENPA CENPN CSE1L CTPS1 DARS2 DCLRE1A
DEPDC1B DNA2 DSCC1 DTL EXO1 FEN1 GART GEMIN5 GINS2 HASPIN HMMR HSPD1 KIF20A KIF2C KIF4A KNSTRN LIN9 MCM2 MCM3 MCM4 MCM6 MND1 MRPL37 MTHFD1 NARS2
NCAPD3 NCAPG NCAPG2 NCAPH NDC1 NPM1 NUF2 OIP5 ORC1 PAICS PARPBP PBK PCGF6 PLK4 POC1A POLE2 POLR1B POLR1E POP1 PRIM1 PUS7 PXMP2 RAD54B RANBP1 RCC1
RFC3 RFC5 RPP40 RRM1 SACK1D SHMT2 SKA3 SLC25A15 TEDC2 TIMELESS TIMM8A TMEM177 TMEM97 TMPO TPX2 TRAIP TTK TWNK UBE2T UNG URB2 WDHD1 ZNF367 ZNF887P ZWILCH
ZWINT

Gene set: Hyperornithinemia-hyperammonemia-homocitrullinuria syndrome ORPHA:415
